# Purkinje cell, Cerebellum

Organism: Mus musculus
Source: CellMarker 2.0
Tissue: Cerebellum
Condition: normal

Marker genes (3):
- Calbindin: experiment (PMID 34546337)
- Pcp4 (Purkinje cell protein 4): experiment (PMID 30923225)
- Ppp1r17 (protein phosphatase 1, regulatory subunit 17): experiment (PMID 34616064)

Cell Ontology: CL:0000121
Papers: Slide-seq: A Scalable Technology for Measuring Genome-Wide Expression at High Spatial Resolution. Science (New York, N.Y.) 2019 (PMID 30923225) | Implication of folate deficiency in CYP2U1 loss of function. The Journal of experimental medicine 2021 (PMID 34546337) | A transcriptomic atlas of mouse cerebellar cortex comprehensively defines cell types. Nature 2021 (PMID 34616064)
